GO term: 3-oxo-5-alpha-steroid 4-dehydrogenase activity
Species: Caenorhabditis elegans
Database: Gene Ontology annotations
Description: Catalysis of the reaction: a 3-oxo-5-alpha-steroid + acceptor = a 3-oxo-delta(4)-steroid + reduced acceptor.
Identifier: GO:0003865
Parent terms: is a steroid dehydrogenase activity, acting on the CH-CH group of donors
Child terms with annotated genes: 3-oxo-5-alpha-steroid 4-dehydrogenase (NADP+) activity (3)
Aspect: molecular function
Evidence codes: IBA biological aspect of ancestor; IEA electronic annotation

Genes annotated directly (3):
- srdf-2.1 (3-oxo-5alpha-steroid 4-dehydrogenase (NADP(+))): enables, IEA; IBA
- srdf-2.2 (3-oxo-5alpha-steroid 4-dehydrogenase (NADP(+))): enables, IEA; IBA
- ZK1251.3 (3-oxo-5alpha-steroid 4-dehydrogenase (NADP(+))): enables, IEA; IBA
